peroxisome biogenesis disorder 3A
Mus musculus, Alliance of Genome Resources disease annotations

A Zellweger syndrome that has material basis in homozygous or compound heterozygous mutation in the PEX12 gene on chromosome 17.

Identifier: DOID:0080478
Synonyms: PBD3A; peroxisome biogenesis disorder 3A (Zellweger)
Parent terms: is a peroxisomal biogenesis disorder; is a Zellweger syndrome
Evidence codes: IEA electronic annotation

Associated genes (1):
- Pex12 (peroxisomal biogenesis factor 12): implicated via orthology, IEA based on PEX12 (Hsa)
